# transmembrane transport (GO:0055085)

Organism: Rattus norvegicus
Source: miEAA, GO Annotations indirect mature

microRNAs (2):
- rno-miR-1-3p
- rno-miR-9a-3p
